Gene list: MP_DECREASED_BRAIN_ZINC_LEVEL
Species: Mus musculus
Database: MSigDB 2026.2.Mm, Mammalian Phenotype Ontology
Description: reduction in the amount of zinc present in the brain tissue
Exact source: MP:0009617

Members (5):
- Ap3b2 (adaptor-related protein complex 3, beta 2 subunit)
- Ap3d1 (adaptor-related protein complex 3, delta 1 subunit)
- Cttnbp2 (cortactin binding protein 2)
- Slc30a3 (solute carrier family 30 (zinc transporter), member 3)
- Slc39a8 (solute carrier family 39 (metal ion transporter), member 8)
